Transcription factor: FOXJ2 (forkhead box J2)
Species: Homo sapiens
Database: ChEA3 tissue library, hematopoietic
Content: genes co-expressed with the factor in samples of this tissue

Co-expressed genes (300):
KRT28, OR4S1, MRPS18BP2, ACTL7A, SACK1B, RP11-471G13.2, RNF152, NPAP1P4, AC073415.2, POLR3B, RPL32P28, WASF1P1, ABCA11P, TIGD5, MGAT2P1, USP9YP34, IGHV3-79, IGHV3-30-2, H1-7, SLC25A5P9, RP11-463C14.1, LRFN2, GS1-531I17.2, AC009963.5, DDX18P1,
RP11-468N14.11, RP1-52D1.1, RP4-682E18.1, IGHV3-33-2, SLFN5, NUDT16L2P, RP11-12A20.4, XRCC6P3, RP11-374M1.11, EIF2AK3, RP11-294C11.5, TTN, BRPF3, TMEM200A, RP4-641G12.3, CRYBG1, GABRG1, VPS4B, HMGN1P3, KIAA0513, RP11-248J23.5, ABCA10, AIMP1P1, ASIP, TSPAN3,
MRRFP1, ETAA1, MYL6P5, RPSAP63, UFSP2, RBBP4P4, AC006461.2, RP11-728K20.1, HOMEZ, ST3GAL5, CTB-47B11.1, SERPINB12, PPIAP15, MTCYBP19, RP3-415N12.1, AC136616.3, RP11-157L3.10, ZNF718, CFAP90, LHCGR, GPALPP1, BMPR2, TRBVB, CTD-3214H19.4, RP11-368M16.3,
NPC1, CTD-2262B20.1, USP17L23, RPL21P24, CDH12P4, EMX1, HMGN1P18, LGMNP1, TMEM39B, CHCHD2P8, GNG2, CFAP144P1, RP1-128O3.6, RP11-94D20.1, RP11-488L18.6, LGI3, ZSWIM4, RPL23AP89, RP11-193H5.2, USP17L7, RP11-481E4.1, KDF1, ANKRD30BP1, RPL12P32, PEBP4,
ZNF785, P2RY10, RPL7AP3, AC006026.9, SEPTIN7P7, PRR13P5, RP11-264F23.1, NPTX2, SNRPGP17, RP11-572P18.2, LDHBP2, MAGEB3, NPM1P24, RP11-793K1.1, KDM6A, VSTM2A, RPS24P13, TAP2, POM121B, RP13-444K19.1, TPTE, BMP8B, RPL9P32, GJC3, BICD2,
UNK, CALML5, INF2, TMEM270, GALNT17, BMP8A, ZNF528, HNRNPA1P69, HCFC2, AC018696.4, CH17-333M13.2, RPL23AP74, LHFPL7, CTD-2015B23.2, ARRDC5, CARMIL3, PPP4R3B, ARHGAP42P4, RP11-829H16.5, APOL3, RP11-644F5.10, RPL30P7, ARHGAP27, HSPB9, RP1-159M24.1,
LGALS7, ZER1, RP11-362A1.2, RPS15AP16, MTND5P9, RP11-364M6.1, DASS-23B5.1, PPP4R3A, MEF2A, RP11-49C9.2, ACSL3, CLEC4A, METTL22, MLECP1, USP33, RP11-151H2.1, BRD3OS, RP11-343C2.11, ART4, AL358113.1, TLR10, SNRPD2P1, CLK1, MED17, APOA1,
HSD17B12, RP11-638L3.4, MTCO1P53, SNX4, MST1R, GOLGA6L6, MTCO1P24, TAS2R64P, RABL2B, INPP5B, MOAP1, AMBN, HTR4, ACTG1P17, ENTPD4, ADAM20, KCTD5, RP3-347M6.2, TTPAL, ZNF573, SCTR, RP11-364L4.1, CTC-756D1.1, ZNF283, RP4-800M22.4,
RPL23AP26, GAPDHP58, RP11-436P7.2, PON1, NREP, AC092933.3, IGHV4OR15-8, RPS3AP54, ENAM, TCF12, CRY2, RP11-15G8.1, OLA1P3, HERC2P5, SLC26A5, QRICH2, RP11-393K12.4, RPL36AP6, EDEM1, MYBPC2, DASS-161H22.6, C9orf85, ELF3, DDX25, HNRNPA1P60,
CTNNA2, TCF4, EGLN1, PLXNA3, PDLIM2, BLNK, NANOGP4, HERC2P8, ATP13A5, KAZALD1, WDR31, RP11-391L3.5, HSD11B1L, GTF3AP6, RP11-483E23.3, PAX4, VSX1, TVP23B, P3H2, ENTPD3, CIRSR, UQCRBP1, MMP23B, KLHDC1, TRIQK,
HYLS1, OR2AS1P, GDF5-AS1, ATP6V1G2-DDX39B, RP4-765C7.2, FTOP1, CHRDL2, ZNF101, UPK3B, RP11-348H3.2, AC009414.1, ST13P19, RPL23AP57, AC091813.2, FTLP17, CFTRP1, CASKIN2, COG2, MOB1A, RTBDN, GTF2H2C, MTND4LP31, RDH5, RPSAP9, OR6J1,
AC006978.6, RP11-550F7.1, RP11-58E21.1, LYZL1, VPS26BP1, CEBPZOS, RP11-366M4.1, PARP14, GSE1, OPRL1, RP11-506B6.7, CTC-512J14.7, KCTD13, HSPA4L, RP5-1106E3.1, RP11-274E7.2, HMGA1P5, CYP2B7P, RPL23AP50, CHRNA5, CLNK, HNRNPA1P67, FBXL8, CICP1, RPL39P29
